Organism: Rattus norvegicus
Source: Rat Genome Database disease ontology annotations
Evidence codes: ISO sequence orthology; ISS sequence or structural similarity

Genes annotated directly (3):
- Irf6 (interferon regulatory factor 6): ISO from ClinVar PMID:12219090; ISO from CTD PMID:16211254; ISS from MouseDO
- Cacna1e (calcium voltage-gated channel subunit alpha1 E): ISO from ClinVar PMID:17660294
- Grhl3 (grainyhead-like transcription factor 3): ISS from MouseDO

Further genes annotated to more specific terms (1):
- Cfap57 (cilia and flagella associated protein 57)

Disease: Van der Woude syndrome
A syndrome characterized by the combination of lower lip pits, cleft lip with or without cleft palate and cleft palate alone.
Identifier: DOID:0060239
Synonyms: Cleft lip and-or palate with mucous cysts of lower lip; Lip pit syndrome; LPS; PIT; VDWS
Parent terms: is a syndrome; is a cleft palate; is a Cysts; is a Multiple Abnormalities; is a cleft lip
Child terms with annotated genes: Van der Woude Syndrome 2 (2); Van der Woude Syndrome 1 (3)
